Organism: Homo sapiens
Source: DisGeNET, all sources
Class: Neoplastic Process

Score below 0.1, mostly text-mined (26):
- PDLIM7 (PDZ and LIM domain 7)
- TP53 (tumor protein p53)
- ATM (ATM serine/threonine kinase)
- ATR (ATR checkpoint kinase)
- CDKN2A (cyclin dependent kinase inhibitor 2A)
- FLNB (filamin B)
- HLA-A (major histocompatibility complex, class I, A)
- HLA-DQB1 (major histocompatibility complex, class II, DQ beta 1)
- HPV18I2 (human papillomavirus (type 18) integration site 2)
- IFI27 (interferon alpha inducible protein 27)
- IFNG (interferon gamma)
- LAIR1 (leukocyte associated immunoglobulin like receptor 1)
- REL (REL proto-oncogene, NF-kB subunit)
- CCL17 (C-C motif chemokine ligand 17)
- CCL22 (C-C motif chemokine ligand 22)
- TRBV20OR9-2 (T cell receptor beta variable 20/OR9-2 (non-functional))
- TNFRSF6B (TNF receptor superfamily member 6b)
- SMC4 (structural maintenance of chromosomes 4)
- SMC2 (structural maintenance of chromosomes 2)
- IGHV3OR16-7 (immunoglobulin heavy variable 3/OR16-7 (pseudogene))
- IGHV3-69-1 (immunoglobulin heavy variable 3-69-1 (pseudogene))
- LOC390714
- MICA (MHC class I polypeptide-related sequence A)
- LOC102723407 (immunoglobulin heavy variable 4-38-2-like)
- LOC102724971 (putative V-set and immunoglobulin domain-containing-like protein IGHV4OR15-8)
- LOC105379528

Disease: Pyothorax-Associated Lymphoma
UMLS: C1709781
